Organism: Mus musculus
Source: CellMarker 2.0
Tissue: Brain
Condition: normal

Marker genes (6):
- ACSA-2: experiment (PMID 28317180)
- Fabp7 (fatty acid binding protein 7, brain): experiment (PMID 20151365)
- Nestin: experiment (PMID 24662373)
- Notch2 (notch 2): experiment (PMID 34942400)
- Reln (reelin): experiment (PMID 34719691)
- Slc1a3 (solute carrier family 1 (glial high affinity glutamate transporter), member 3): experiment (PMID 34942400)

Cell type: Radial glial cell, Brain
Cell Ontology: CL:0000681
Papers: Regional heterogeneity in astrocyte responses following contusive spinal cord injury in mice. The Journal of comparative neurology 2010 (PMID 20151365) | Liver X receptor beta delays transformation of radial glial cells into astrocytes during mouse cerebral cortical development. Neurochemistry international 2014 (PMID 24662373) | Anti-ACSA-2 defines a novel monoclonal antibody for prospective isolation of living neonatal and adult astrocytes. Glia 2017 (PMID 28317180) | Comprehensive analyses of RNA-seq and genome-wide data point to enrichment of neuronal cell type subsets in neuropsychiatric disorders. Molecular psychiatry 2021 (PMID 34719691) | Single nuclei RNA sequencing of the rat AP and NTS following GDF15 treatment. Molecular metabolism 2021 (PMID 34942400)
